# IRF6 (interferon regulatory factor 6)

Organism: Homo sapiens
Source: ChEA3 tissue library, breast
Content: genes co-expressed with the factor in samples of this tissue

Co-expressed genes (300):
SERPINB5, C1orf74, PERP, PPP1R14C, C1orf116, DSG3, TRIM29, BNC1, GPR87, RNASE7, DSC3, GJB5, KRT6A, TP63, LIMK2, MPZL2, CDH3, KRT5, COL17A1, KRT17, NDFIP2, KLF5, ANXA8L1, ITGB4, LAMB3,
SERPINB13, SLC6A15, ANXA8, PNLIPRP3, IVL, FAT2, COL4A6, SDC1, KRT16, CD109, SLC2A9, CARD18, HAS3, EOGT, SLC20A2, FERMT1, NIPAL4, SOX15, LIMA1, SERPINB8, DSG2, THSD1, FLRT3, EFNB1, TGFA,
ADGRF4, PGLYRP3, RAET1G, C22orf23, PKP1, CLCA2, KRT6B, NECTIN1, TNS4, DSP, LAMC2, ARHGEF4, ZBED2, MICALL1, IL20RB, LAMA3, MYO1E, DUSP7, MCC, RTKN, IFFO2, HSPA4L, DUOX1, GM2A, SLC16A1,
SLC6A11, ELOVL4, ITGA6, RTTN, SPINK6, AREG, LPCAT2, HOXA1, DSC2, RAB7B, MOB3B, TMBIM1, MICAL2, CWH43, CSTA, PLA2G4A, HNRNPA1P33, CPA4, TINAGL1, RAB38, GALNT3, LGALS7, ITGB6, HES2, CALML3,
SLC35F3, MMP28, KRT14, GALNT18, ARRDC4, GJB2, KCTD11, CERS3, MPZL1, CLSTN1, EXOC6B, NLRP3P1, APP, IGFL3, CTSV, SFN, CLCA4, CDH13, CCDC8, RNF217, SOWAHC, RASSF6, LAD1, NSG1, TSLP,
SIRPA, CCNA1, PTGFRN, KRT6C, MSMO1, TENM2, KRT75, EFNB2, PTPRZ1, ADGRA3, KCTD1, VPS4B, CNTN3, ATP10D, TMEM79, IRX4, DSE, TM7SF3, CAST, PLCH2, TNFAIP1, EXT2, ENTPD3, KDSR, P3H2,
LPAR3, PALLD, RAET1L, LUZP1, ANXA3, DCBLD1, HEPHL1, LRAT, SCPEP1, HTR7, HEPH, ALS2CL, F3, ATP2C1, SLC31A2, ARSI, RASSF10, MMP10, SERINC2, SPRR1B, DGKA, DUOXA1, NIPAL1, AHNAK2, KANK4,
ENDOD1, LIPK, COL7A1, MFSD6, TLL1, SLC2A1, CTSC, TMEM117, FBLIM1, PTPN13, IFNK, NTF4, FABP5, ADTRP, SLC22A15, TMEM154, CYP39A1, BLCAP, IL1RAP, IL36R, FAT1, C6orf15, FGFBP1, CH507-42P11.8, JAG1,
S100A14, AMOTL1, MARVELD1, VSNL1, PTHLH, GOPC, ATRN, FAM110C, B3GNT5, FOLR3, CLIP4, CLDN1, IFNGR1, HMGCR, FGD6, RIPK4, SH3PXD2A, TSPAN1, RNF145, SLC27A6, TMEM63B, FN1, CAMSAP2, CD59, FGF11,
EPGN, PRNP, PKP2, ABLIM1, PAM, RCBTB1, MYL7, CLASP1, DKK3, GJA5, TES, BMP1, ENTPD7, CAPNS2, NRG1, DMKN, BICD2, LRRC8A, FMNL2, AVPI1, GLIPR1, LGALS7B, PHLDB2, SLC30A1, TNFRSF10D,
PLEK2, GJB3, ARHGEF5, TBC1D14, ADGRG1, CDHR1, ZDHHC5, GLS, UBA6, PARD6G, CRYBG2, TNFRSF10A, PITPNM3, ATP1B3, ADAM21, NFE2L1, DST, MBD1, SLC38A5, JAG2, BPGM, GPR153, GJA1, PIGN, CREG1,
NEFM, PI4K2A, SLC35D1, FRRS1, S100A2, A2ML1, PTGS2, FBXO2, CNTN1, ITGA2, SCEL, SLC39A10, TUBA4A, HMGB3P8, LRIG3, TLCD3A, KRT16P2, CHST3, EDNRA, SMOC1, ARHGEF37, SH2D5, KIAA1671, RPS6KA1, TUSC3
